microRNA set: ZNF181
Species: Homo sapiens
Database: miEAA, miRTarBase mature

microRNAs (16):
- hsa-let-7a-3p
- hsa-let-7b-3p
- hsa-let-7f-1-3p
- hsa-miR-300
- hsa-miR-3662
- hsa-miR-3689a-5p
- hsa-miR-3689b-5p
- hsa-miR-3689e
- hsa-miR-3689f
- hsa-miR-381-3p
- hsa-miR-4666a-3p
- hsa-miR-4698
- hsa-miR-580-5p
- hsa-miR-758-3p
- hsa-miR-8070
- hsa-miR-98-3p
